Organism: Homo sapiens
Source: miEAA, MNDR precursor

microRNAs (8):
hsa-mir-410, hsa-mir-302a, hsa-mir-223, hsa-mir-146a, hsa-mir-302c, hsa-mir-597, hsa-mir-544a, hsa-mir-483

microRNA set: Immune thrombocytopenic purpura
